Transcription factor: HIVEP3 (HIVEP zinc finger 3)
Species: Homo sapiens
Database: ChEA3 tissue library, cervix
Content: genes co-expressed with the factor in samples of this tissue

Co-expressed genes (300):
TRAJ9, IGHV1-14, TRAV23DV6, TRAJ1, TRAV2, TRAJ3, TRBV9, TRBV15, IGHJ2P, TRBV3-1, TRBV24-1, TRBV6-2, TRBV19, SLCO2B1, RAB37, TRAJ29, TRAJ23, WBP1LP1, SIGLEC7, TRBJ1-6, PSD4, TRAJ6, TRAJ51, TRAV17, TRBV4-1,
TRBV4-2, IGHV3OR16-8, PLEKHM1, TRAJ39, TRBV2, CD6, TRBJ2-6, BMP7, TRAJ34, TRBJ1-5, IGKV1D-35, TRAJ50, TRBV6-7, XAGE1A, HINT2P1, TRAV12-2, RP11-159H10.4, TRBJ1-2, TOLLIP, TRAV35, TRAJ33, PHLDB1, GPR174, NOTCH3, TRBV5-6,
TRAJ40, TRAJ36, ADAM8, GIMAP1-GIMAP5, IGHV5-78, TGM2, TRAJ25, RP11-231N9.1, TRAJ5, TRAJ19, LTB4R, GIMAP3P, IGLV1-36, LCN1P1, MRPS21P8, TRAV8-4, TRAJ11, CCR8, VWA1, IGHV3OR15-7, RP11-1094M14.8, RP11-486B10.4, IGHV7-27, TRAJ31, IGHV3-72,
TRAJ17, LLNLF-173C4.2, TRAJ4, TRAJ22, NANOGP2, RP11-428I12.1, AC084290.2, DTX2P1, TRAV20, CH17-212P11.8, TRAJ7, IGLJ1, CASZ1, LLNLF-176F2.1, IGLV8OR8-1, EPHB3, TRAV3, C6orf132, IGHV3-23, IGHV3-63, TRAV14DV4, TRAV4, TRBJ2-2, TRBV18, IGHV3-79,
CALB2, TRAV16, MRPS17P5, TRAV13-1, TRBJ1-4, RP11-293F5.8, CSF2RBP1, NECTIN4, IGLV2-23, IGHV3-38, TRAV8-2, ZFHX3, STAB1, C1QC, C1QA, RP11-427P5.2, IGHV3-35, PTP4A3, BUB1B-PAK6, PPEF2, TRBV10-1, IGHV3-21, PCP4L1, MYH14, S100A9,
RP11-120K18.3, TRAV8-6, TRAV5, TBC1D10A, LPA, MYO3A, H3C11, IGHV3-6, TRAJ13, VANGL2, TMEM278, IGHJ1, H1-3, ZAP70, TRAJ12, IGHV3-49, CSF3, CD5, NRSN1, TNFRSF25, DSG3, GPR15, IGHG1, TRBJ1-1, TP73,
TRBV6-6, ZNF185, RP11-43D4.2, GRHL3, SOX21, IGHV3-22, LINC02694, IGLV7-43, KRT15, IRF7, FOXE1, TRBV20-1, DUOX1, HID1, TRAJ38, GPR149, IGHV3-13, IGKV1-32, SLC17A9, IQCF2, TRAJ10, TRBV6-1, ATP6V0D1, IGHJ3P, IGHD3-3,
RP11-731D1.3, TRBV3-2, HCG4P11, GRHL1, H4C6, IGLV4-69, OR2I1, C2CD4B, TRBV10-3, IGHV3-20, IGLC2, TRAV1-1, IGHA2, IGHV4-59, H4C13, PKP1, KDM2A, CERS3, TRAJ46, FUT2, RP11-61D1.2, CIITA, TRAV9-2, TRBV4-3, SIGLEC1,
TRAJ21, CLDN4, HAPLN3, TEDDM2P, PGLYRP3, MAPK13, AC005794.1, KRT35, TRAJ52, ERBB3, ESAM, IGLV5-45, TRAJ47, IGHV1-17, TRAV36DV7, IGHV3-36, IGHV4-34, TRBJ2-5, TRAJ49, AC133141.1, PLEKHG5, IGHV3-33, IGLVI-70, DUOXA1, IGHV4-55,
TRBV10-2, HBA2, COL18A1, FAM30C, POU2F2, TIFAB, PLLP, IGHV4-28, PITX1, IGHV1-24, IGKV4-1, RP11-248B24.5, CTD-3187F8.15, CD82, IGLV3-19, IGLV2-14, OR1B1, ANO9, IGHV1OR15-3, NFATC2, CD3E, PLEKHG7, IGHV1-3, IGKV2-28, TRBV7-3,
IFFO2, NME1P1, TRBV5-1, ARSH, PPP2R2DP1, GAPDHP54, TRBV5-5, TRAV26-2, EPS8L1, IGLV1-40, CHCHD2P11, TRBV7-7, CD8B2, IGLV1-44, RP11-185O21.1, IGHV1-58, IGHV1OR16-1, IGHV3-15, CTD-2509G16.1, CRYBG2, DDX39BP1, AC113618.2, TAPBPL, AC136616.3, IGHV2-5,
IGHD3-10, IGHV1-46, IGSF9, IGKV1D-27, VN1R35P, TRPM4, RGS12, SDC1, DYSF, ADAD1P2, TRBJ2-7, ABCA13, CTD-2151A2.2, BNIP3P30, IGHV3-29, TMPRSS4, ZBTB7C, IGHV4-39, IGHV3-16, IGHV3-62, RP4-654C18.1, RP5-1050K3.3, TRAV38-1, RAB25, GRAP2
